eicosanoid metabolism
Homo sapiens, Harmonizome dataset Biocarta Pathways

The chemical reactions and pathways involving icosanoids, any of a group of C20 polyunsaturated fatty acids. (Gene Ontology, GO_0006690)

Link: http://cgap.nci.nih.gov/Pathways/BioCarta/h_eicosanoidPathway
Set type: pathway
Association: protein-pathway associations from curated pathways
Measurement: association by literature curation

Genes (23):
ALOX5, ALOX5AP, CYP2J2, CYSLTR1, CYSLTR2, EPHX1, EPHX2, HPGDS, MPO, MT-CO2, PLA2G1B, PLCB1, PTGER1, PTGER2, PTGER3, PTGER4, PTGES, PTGFR, PTGIR, PTGIS, PTGS1, TBXA2R, TBXAS1
